Gene list: MAP2K2
Species: Homo sapiens
Database: Harmonizome dataset PhosphoSitePlus Substrates of Kinases
Description: mitogen-activated protein kinase kinase 2. The protein encoded by this gene is a dual specificity protein kinase that belongs to the MAP kinase kinase family. This kinase is known to play a critical role in mitogen growth factor signal transduction. It phosphorylates and thus activates MAPK1/ERK2 and MAPK2/ERK3. The activation of this kinase itself is dependent on the Ser/Thr phosphorylation by MAP kinase kinase kinases. Mutations in this gene cause cardiofaciocutaneous syndrome (CFC syndrome), a disease characterized by heart defects, mental retardation, and distinctive facial features similar to those found in Noonan syndrome. The inhibition or degradation of this kinase is also found to be involved in the pathogenesis of Yersinia and anthrax. A pseudogene, which is located on chromosome 7, has been identified for this gene. [provided by RefSeq, Jul 2008] (NCBI Entrez Gene Database, 5605)
Link: http://www.ncbi.nlm.nih.gov/gene/5605
Set type: kinase
Association: substrate-kinase associations from low-throughput or high-throughput phosphoproteomics data
Measurement: association by data aggregation

Genes (2):
- KRT8 (keratin 8)
- MAPK3 (mitogen-activated protein kinase 3)
